Transcription factor: Tbpl1 (TATA box binding protein-like 1)
Species: Mus musculus
Database: TransmiR v3, ChIP-seq

Level 1: binding at a predicted promoter (28):
mmu-mir-449a, mmu-mir-7655, mmu-mir-21a, mmu-mir-5615-1, mmu-mir-688, mmu-mir-101c, mmu-mir-1970b, mmu-mir-3086, mmu-mir-5106, mmu-mir-7216, mmu-mir-3064, mmu-mir-8107, mmu-mir-449b, mmu-mir-449c, mmu-mir-1945, mmu-mir-6345, mmu-mir-1934, mmu-mir-7088, mmu-mir-7666, mmu-mir-1946b, mmu-mir-5627, mmu-mir-695, mmu-mir-1893, mmu-mir-12197, mmu-mir-12185,
mmu-mir-12188, mmu-mir-6902, mmu-mir-6990

Level 2: binding at a promoter supported by high-throughput data (67):
- mmu-mir-103-2
- mmu-mir-1306
- mmu-mir-1843b
- mmu-mir-186
- mmu-mir-1929
- mmu-mir-1930
- mmu-mir-1950
- mmu-mir-1960
- mmu-mir-207
- mmu-mir-3066
- mmu-mir-3069
- mmu-mir-3082
- mmu-mir-3084-1
- mmu-mir-3084-2
- mmu-mir-3098
- mmu-mir-30c-1
- mmu-mir-30e
- mmu-mir-3473e
- mmu-mir-3473g
- mmu-mir-3618
- mmu-mir-5125
- mmu-mir-5131
- mmu-mir-6399
- mmu-mir-6418
- mmu-mir-664
- mmu-mir-6897
- mmu-mir-6900
- mmu-mir-6905
- mmu-mir-6912
- mmu-mir-6913
- mmu-mir-692-1
- mmu-mir-693
- mmu-mir-6930
- mmu-mir-6938
- mmu-mir-6947
- mmu-mir-6948
- mmu-mir-6952
- mmu-mir-6958
- mmu-mir-6959
- mmu-mir-6960
- mmu-mir-6967-1
- mmu-mir-6968
- mmu-mir-6970
- mmu-mir-6971
- mmu-mir-6975
- mmu-mir-6984
- mmu-mir-6998
- mmu-mir-7013
- mmu-mir-7024
- mmu-mir-7026
- mmu-mir-7028
- mmu-mir-7031
- mmu-mir-7067
- mmu-mir-7068
- mmu-mir-7069
- mmu-mir-7075
- mmu-mir-7079
- mmu-mir-7082
- mmu-mir-7214
- mmu-mir-7650
- mmu-mir-7663
- mmu-mir-7665
- mmu-mir-7674
- mmu-mir-8092
- mmu-mir-8094
- mmu-mir-872
- mmu-mir-877
